Decreased circulating T4 concentration
Homo sapiens, Human Phenotype Ontology gene annotations

A reduction below the normal concentration of thyroxine in the blood. Thyroxine (also known as T4) is the main hormone secreted by the thyroid gland into the blood. It can be converted into the active form triiodothyronine (also known as T3).

Identifier: HP:0031507
Synonyms: Decreased circulating T4 level; Decreased circulating thyroxine level; Reduced T4 plasma level
Parent terms: is a Abnormal circulating T4 concentration

Genes with this phenotype in their diseases (23):
- ALG8 (ALG8 alpha-1,3-glucosyltransferase): ALG8-congenital disorder of glycosylation (OMIM:608104, 2/2)
- ALMS1 (ALMS1 centrosome and basal body associated protein): Alström syndrome (ORPHA:64, occasional)
- DUOX2 (dual oxidase 2): Familial thyroid dyshormonogenesis (ORPHA:95716, very frequent); Genetic transient congenital hypothyroidism (ORPHA:226316, frequent)
- DUOXA2 (dual oxidase maturation factor 2): Familial thyroid dyshormonogenesis (ORPHA:95716, very frequent)
- FOXE1 (forkhead box E1): Bamforth-Lazarus syndrome (OMIM:241850, 5/5)
- GLIS3 (GLIS family zinc finger 3): neonatal diabetes mellitus with congenital hypothyroidism (OMIM:610199, 3/3)
- HESX1 (HESX homeobox 1): Hypothyroidism due to deficient transcription factors involved in pituitary development or function (ORPHA:226307, frequent)
- IYD (iodotyrosine deiodinase): Familial thyroid dyshormonogenesis (ORPHA:95716, very frequent)
- LHX3 (LIM homeobox 3): Hypothyroidism due to deficient transcription factors involved in pituitary development or function (ORPHA:226307, frequent)
- LHX4 (LIM homeobox 4): Hypothyroidism due to deficient transcription factors involved in pituitary development or function (ORPHA:226307, frequent)
- MAGEL2 (MAGE family member L2): Prader-Willi syndrome due to paternal deletion of 15q11q13 type 2 (ORPHA:177904, frequent); Prader-Willi syndrome due to paternal deletion of 15q11q13 type 1 (ORPHA:177901, frequent); Prader-Willi syndrome due to maternal uniparental disomy of chromosome 15 (ORPHA:98754, occasional)
- NDN (necdin, MAGE family member): Prader-Willi syndrome due to paternal deletion of 15q11q13 type 2 (ORPHA:177904, frequent); Prader-Willi syndrome due to paternal deletion of 15q11q13 type 1 (ORPHA:177901, frequent); Prader-Willi syndrome due to maternal uniparental disomy of chromosome 15 (ORPHA:98754, occasional)
- OCA2 (OCA2 melanosomal transmembrane protein): Prader-Willi syndrome due to paternal deletion of 15q11q13 type 2 (ORPHA:177904, frequent); Prader-Willi syndrome due to paternal deletion of 15q11q13 type 1 (ORPHA:177901, frequent); Prader-Willi syndrome due to maternal uniparental disomy of chromosome 15 (ORPHA:98754, occasional)
- PAX8 (paired box 8): hypothyroidism, congenital, nongoitrous, 2 (OMIM:218700, 4/5)
- POU1F1 (POU class 1 homeobox 1): Hypothyroidism due to deficient transcription factors involved in pituitary development or function (ORPHA:226307, frequent)
- PROP1 (PROP paired-like homeobox 1): Hypothyroidism due to deficient transcription factors involved in pituitary development or function (ORPHA:226307, frequent)
- SLC5A5 (solute carrier family 5 member 5): Familial thyroid dyshormonogenesis (ORPHA:95716, very frequent)
- SNRPN (small nuclear ribonucleoprotein polypeptide N): Prader-Willi syndrome due to paternal deletion of 15q11q13 type 2 (ORPHA:177904, frequent); Prader-Willi syndrome due to paternal deletion of 15q11q13 type 1 (ORPHA:177901, frequent); Prader-Willi syndrome due to maternal uniparental disomy of chromosome 15 (ORPHA:98754, occasional)
- TG (thyroglobulin): Familial thyroid dyshormonogenesis (ORPHA:95716, very frequent); thyroid dyshormonogenesis 3 (OMIM:274700, 1/1)
- TPO (thyroid peroxidase): Familial thyroid dyshormonogenesis (ORPHA:95716, very frequent); thyroid dyshormonogenesis 2A (OMIM:274500, 1/1)
- TRHR (thyrotropin releasing hormone receptor): hypothyroidism, congenital, nongoitrous, 7 (OMIM:618573); Resistance to thyrotropin-releasing hormone syndrome (ORPHA:99832, frequent)
- TSHB (thyroid stimulating hormone subunit beta): isolated thyroid-stimulating hormone deficiency (OMIM:275100, 3/3); Isolated thyroid-stimulating hormone deficiency (ORPHA:90674, very frequent)
- TSHR (thyroid stimulating hormone receptor): Hypothyroidism due to TSH receptor mutations (ORPHA:90673, frequent)
